CANL(WBbt:0004949)
Caenorhabditis elegans, WormEnrichr library Anatomic Associations WormBase 2018

Set type: genes associated with an anatomical structure

Genes (77):
cam-1, lgc-58, ace-3, pnc-1, mig-14, mig-10, ced-10, ari-1.1, plr-1, igcm-1, nck-1, tiam-1, unc-69, inx-12, elpc-1, kal-1, gpa-10, pink-1, pks-1, nlp-10, cat-1, ooc-5, frpr-18, inx-3, magi-1,
sqr-1, kin-29, elpc-3, C33A11.2, gsa-1, crml-1, cle-1, nlp-15, bicd-1, dop-4, lin-2, pak-1, cwn-1, acy-2, ceh-43, sax-7, efn-4, lrk-1, inx-7, dyf-5, lgc-53, rep-1, ser-2, ceh-10, tyra-2,
let-756, vab-8, ags-3, ten-1, unc-73, mig-2, rig-6, eor-2, nrps-1, goa-1, nipi-3, unc-9, svh-5, unc-76, add-1, exl-1, unc-129, trak-1, dbl-1, ceh-23, mig-6, gpa-14, eor-1, fntb-1, mtm-9,
inx-13, cah-2
